microRNA set: melanocyte migration
Species: Homo sapiens
Database: miEAA, miRPathDB GO Biological process mature

microRNAs (3):
hsa-miR-221-3p, hsa-miR-222-3p, hsa-miR-34a-5p
